Gene set: MP_SEMILUNAR_VALVE_REGURGITATION
Species: Mus musculus
Database: MSigDB 2026.2.Mm, Mammalian Phenotype Ontology
Description: the backward reflux of blood through the semilunar valve(s), due to insufficiency caused by disease, aging or congenital malformation
Exact source: MP:0006049

Members (17):
Abcc9, Adamts19, Cplane1, Ctsl, Egfr, Galnt1, Gja1, Hey2, Idua, Kcnj8, Klf3, Lox, Mus81, Nfatc1, Pcnt, Plce1, Sema3c
